Set: PMC3245201__F1
Species: Homo sapiens
Database: Harmonizome dataset PFOCR Pathway Figure Associations 2024
Description: Topography and signaling pathways triggered by selectin ligands in neutrophils (Pathway Figure Optical Character Recognition, )
Study: PMC3245201
Link: https://pfocr.wikipathways.org/figures/PMC3245201__F1.html
Set type: pathway
Association: protein-pathway associations extracted from figures in published literature
Measurement: association by literature curation

Genes (7):
FGR, SYK, BTK, PLCG2, HCK, LYN, CD44
